Relations of Homo sapiens AFM in curated interaction databases, through Pathway Commons

AFM interacts with ACTA2 (IntAct/BioGRID) [PMID 28514442, 33961781]; ACTBL2 (IntAct/BioGRID) [PMID 28514442, 33961781]; GBP1 (IntAct/BioGRID) [PMID 28514442, 33961781]; KLK10 (BioGRID) [PMID 33961781]; MTMR14 (BioGRID) [PMID 27432908]; POTEI (IntAct/BioGRID) [PMID 28514442, 33961781]; PRMT8 (BioGRID) [PMID 33961781]; TNFAIP3 (IntAct/BioGRID) [PMID 30561431]; TRADD (IntAct/BioGRID) [PMID 30561431]; TRIM55 (IntAct/BioGRID) [PMID 31391242]; WNT1 (IntAct) [PMID 26902720]; WNT10A (IntAct) [PMID 26902720]; WNT10B (IntAct) [PMID 26902720]; WNT2B (IntAct) [PMID 26902720]; WNT3 (IntAct) [PMID 26902720]; WNT3A (IntAct) [PMID 26902720]; WNT5A (IntAct) [PMID 26902720]; WNT7A (IntAct) [PMID 26902720]; WNT7B (IntAct) [PMID 26902720]; WNT8A (IntAct) [PMID 26902720]; WNT9A (IntAct) [PMID 26902720]; WNT9B (IntAct) [PMID 26902720].